Organism: Drosophila melanogaster
Source: Alliance of Genome Resources disease annotations
Evidence codes: IEA electronic annotation

Associated genes (1):
- Dna2 (DNA replication helicase/nuclease 2): implicated via orthology, IEA based on DNA2 (Hsa)

Disease: isolated growth hormone deficiency type IA
An isolated growth hormone deficiency characterized by autosomal recessive inheritance of severe dwarfism with onset by 6 months of age and variable development of antibodies to growth hormone following exogenous supplementation that has material basis in null mutations in the GH1 gene on chromosome 17q23.3.
Identifier: DOID:0060873
Synonyms: ATELEIOTIC DWARFISM; IGHD1A; IGHD IA; ILLIG-type growth hormone deficiency; isolated growth hormone deficiency, autosomal recessive; Isolated growth hormone deficiency, type 1b
Parent terms: is a isolated growth hormone deficiency
